# TG(22:5(4Z,7Z,10Z,13Z,16Z)/22:4(7Z,10Z,13Z,16Z)/22:6(4Z,7Z,10Z,13Z,16Z,19Z))

Organism: Homo sapiens
Source: Harmonizome dataset HMDB Metabolites of Enzymes
Set type: metabolite
Association: protein-metabolite associations by manual literature curation
Measurement: association by literature curation

Genes (34):
- PNLIPRP2 (pancreatic lipase related protein 2 (gene/pseudogene))
- LPL (lipoprotein lipase)
- APOA5 (apolipoprotein A5)
- CD36 (CD36 molecule (CD36 blood group))
- LIPA (lipase A, lysosomal acid type)
- MOGAT2 (monoacylglycerol O-acyltransferase 2)
- APOB (apolipoprotein B)
- DGAT2 (diacylglycerol O-acyltransferase 2)
- CETP (cholesteryl ester transfer protein)
- CPT2 (carnitine palmitoyltransferase 2)
- CEL (carboxyl ester lipase)
- LIPC (lipase C, hepatic type)
- LIPE (lipase E, hormone sensitive type)
- PNLIP (pancreatic lipase)
- APOC3 (apolipoprotein C3)
- PNPLA4 (patatin like domain 4, phospholipase and triacylglycerol lipase)
- APOA4 (apolipoprotein A4)
- LIPG (lipase G, endothelial type)
- SLC27A1 (solute carrier family 27 member 1)
- DGAT1 (diacylglycerol O-acyltransferase 1)
- APOE (apolipoprotein E)
- MOGAT1 (monoacylglycerol O-acyltransferase 1)
- MOGAT3 (monoacylglycerol O-acyltransferase 3)
- MTTP (microsomal triglyceride transfer protein)
- MGLL (monoglyceride lipase)
- CES1 (carboxylesterase 1)
- PNPLA3 (patatin like domain 3, 1-acylglycerol-3-phosphate O-acyltransferase)
- PNLIPRP1 (pancreatic lipase related protein 1)
- CPT1B (carnitine palmitoyltransferase 1B)
- P4HB (prolyl 4-hydroxylase subunit beta)
- APOA1 (apolipoprotein A1)
- CPT1A (carnitine palmitoyltransferase 1A)
- PLB1 (phospholipase B1)
- LIPF (lipase F, gastric type)

Link: http://www.hmdb.ca/metabolites/HMDB55083
